Organism: Homo sapiens
Source: miEAA, miRWalk GO mature

microRNAs (2):
hsa-miR-26b-5p, hsa-miR-335-5p

microRNA set: GO0006691 leukotriene metabolic process
